Organism: Homo sapiens
Source: Enrichr library Rummagene signatures
Set type: gene sets mined from supplementary tables of open-access papers
Resource: https://rummagene.com/

Labelled down (14):
ATXN2L SAA2 ZNF654 POLR3B CXCL5 JADE2 CFB CYP1B1 SAA1 GPAT3 HAUS2 ZNF48 SLC16A9 CXCL6

Set: PMC9307778-41467 2022 31919 MOESM8 ESM.xlsx-CRISPRI SCREEN FDR0 1 SE Down-Unnamed 11
Study: PMC9307778
